SKELETAL DYSPLASIA, MILD, WITH JOINT LAXITY AND ADVANCED BONE AGE
Rattus norvegicus, Rat Genome Database disease ontology annotations

A disease characterized by mild skeletal dysplasia, joint hypermobility, and advanced bone age. Shortness of long bones is evident prenatally, and patients exhibit short stature and relative macrocephaly.

Identifier: DOID:9008465
Synonyms: CSGALNACT1-RELATED CONDITION; mild skeletal dysplasia with joint laxity and advanced bone age; SDJLABA
Parent terms: is a Familial Joint Laxity; is a Macrocephaly; is a Dwarfism
Evidence codes: ISO sequence orthology

Genes annotated directly (1):
- Csgalnact1 (chondroitin sulfate N-acetylgalactosaminyltransferase 1): ISO from OMIM; ISO from ClinVar PMID:25741868
